# regulation of cell motility (GO:2000145)

Organism: Caenorhabditis elegans
Source: WormEnrichr library GO Biological Process AutoRIF Predicted zscore
Set type: genes predicted for the term from their co-expression with genes already linked to it

Genes (200):
pll-1 ZK287.1 tyra-3 prhg-1 bug-1 unc-86 ptp-3 unc-104 sipa-1 nhr-40 ZK265.7 sul-2 unc-103 unc-73 F54G2.1 W05H12.1 npr-7 ckk-1 sbt-1 gpa-7 pdf-1 pdfr-1 unc-80 acy-1 sng-1
trp-2 apt-9 cpna-5 glb-24 gpcp-1 unc-13 exp-2 fmil-1 F57A8.1 flp-9 zfp-1 gar-3 F21C10.3 K09F5.6 Y54G2A.26 stn-1 Y9C2UA.1 unc-9 snt-4 daf-19 daf-37 unc-18 nhr-1 VM106R.1 Y67A10A.7
shw-1 ilcr-1 sad-1 ptl-1 sulp-1 sol-1 abts-3 glr-5 jnk-1 C29H12.6 kvs-3 pde-1 pitp-1 rbf-1 C06E7.2 tag-180 unc-10 plx-2 Y106G6G.2 unc-79 npr-3 pdf-2 flp-18 K05F1.6 qui-1
unc-14 F33G12.6 che-12 seb-3 F20D6.8 DH11.5 ctbp-1 flp-15 eat-4 kcnl-1 nlp-14 nssp-60 madd-4 egl-21 rgs-1 ckr-2 dgk-5 lgc-56 nlp-18 ida-1 glc-3 W03G11.4 dmsr-6 cmk-1 gar-2
nhl-3 drn-1 rab-3 lin-59 zag-1 cdka-1 nlp-13 ncx-4 T12A7.2 T28D6.5 cest-19 dmsr-1 cha-1 dop-2 dop-5 tmem-132 nrsn-1 mfsd-6 F46B6.9 miz-1 ceh-6 C02B10.3 glb-25 frm-3 lgc-39
snt-3 tbc-16 aex-6 pac-1 mapk-15 unc-41 F10E7.9 C05E11.3 pghm-1 arrd-6 ldb-1 unc-1 M02E1.1 gbb-1 nrx-1 Y73F8A.5 kvs-2 unc-2 acy-2 T28D6.4 grk-1 F54E4.3 cls-3 aex-3 mgl-3
M03C11.1 ssr-2 F19C6.3 F07A5.4 F54C9.7 ubc-17 nhr-4 npr-2 egl-2 cal-4 syd-1 nca-2 srsy-2 pde-3 Y64G10A.7 dgk-3 rgs-6 sphr-1 cah-6 tbc-8 arcp-1 nep-11 inx-1 ZC581.9 nlr-1
dmsr-8 F28E10.1 cah-2 ccb-1 avr-14 H01G02.3 C03H5.6 H10E21.5 F32B5.7 frm-8 trk-1 nssp-70 marc-5 amt-3 cab-1 crf-1 clip-1 daf-5 unc-36 unc-7 zig-5 F58H1.7 nep-21 clh-2 jip-1
